GUGGGAA
Gallus gallus, miEAA, miRBase Seed family mature

microRNAs (2):
gga-miR-12234-5p, gga-miR-7451-5p
